# xanthomatosis

Organism: Homo sapiens
Source: Harmonizome dataset DISEASES Text-mining Gene-Disease Association Evidence Scores
Set type: disease
Association: gene-disease associations from automated text-mining of biomedical literature
Measurement: association by text-mining

A lipid storage disease that is characterized by the desposition of yellowish cholesterol-rich material in tendons or other body parts. (Human Disease Ontology, DOID_3345)

Genes (101):
- CYP27A1 (cytochrome P450 family 27 subfamily A member 1)
- CYP7A1 (cytochrome P450 family 7 subfamily A member 1)
- NSDHL (NAD(P) dependent 3-beta-hydroxysteroid dehydrogenase NSDHL)
- FDX1 (ferredoxin 1)
- LDLR (low density lipoprotein receptor)
- CD68 (CD68 molecule)
- APOB (apolipoprotein B)
- COG1 (component of oligomeric golgi complex 1)
- APOE (apolipoprotein E)
- CYP8B1 (cytochrome P450 family 8 subfamily B member 1)
- ABCG8 (ATP binding cassette subfamily G member 8)
- GPR183 (G protein-coupled receptor 183)
- LPL (lipoprotein lipase)
- BAAT (bile acid-CoA:amino acid N-acyltransferase)
- SLC27A5 (solute carrier family 27 member 5)
- ATCAY (ATCAY kinesin light chain interacting caytaxin)
- LDLRAP1 (low density lipoprotein receptor adaptor protein 1)
- ALDH4A1 (aldehyde dehydrogenase 4 family member A1)
- NR1H4 (nuclear receptor subfamily 1 group H member 4)
- TTPA (alpha tocopherol transfer protein)
- NR1I2 (nuclear receptor subfamily 1 group I member 2)
- DARS2 (aspartyl-tRNA synthetase 2, mitochondrial)
- PMF1 (polyamine modulated factor 1)
- ABCG5 (ATP binding cassette subfamily G member 5)
- AKR1D1 (aldo-keto reductase family 1 member D1)
- AP2B1 (adaptor related protein complex 2 subunit beta 1)
- AMT (aminomethyltransferase)
- APOA2 (apolipoprotein A2)
- DHRS9 (dehydrogenase/reductase 9)
- LGALS7B (galectin 7B)
- LPA (lipoprotein(a))
- CYP3A4 (cytochrome P450 family 3 subfamily A member 4)
- SCP2 (sterol carrier protein 2)
- CYP2R1 (cytochrome P450 family 2 subfamily R member 1)
- ABCB11 (ATP binding cassette subfamily B member 11)
- RGMB (repulsive guidance molecule BMP co-receptor b)
- CD79A (CD79a molecule)
- ASL (argininosuccinate lyase)
- HMGCR (3-hydroxy-3-methylglutaryl-CoA reductase)
- LPIN1 (lipin 1)
- VCL (vinculin)
- MSR1 (macrophage scavenger receptor 1)
- GUSB (glucuronidase beta)
- PCSK9 (proprotein convertase subtilisin/kexin type 9)
- ACOT13 (acyl-CoA thioesterase 13)
- DHCR24 (24-dehydrocholesterol reductase)
- APOA1 (apolipoprotein A1)
- FDFT1 (farnesyl-diphosphate farnesyltransferase 1)
- FLNB (filamin B)
- CD163 (CD163 molecule)
- HEXA (hexosaminidase subunit alpha)
- CYP2B6 (cytochrome P450 family 2 subfamily B member 6)
- NR0B2 (nuclear receptor subfamily 0 group B member 2)
- CDH3 (cadherin 3)
- LCAT (lecithin-cholesterol acyltransferase)
- NR1H3 (nuclear receptor subfamily 1 group H member 3)
- SACS (sacsin molecular chaperone)
- APOD (apolipoprotein D)
- SERPING1 (serpin family G member 1)
- APOA4 (apolipoprotein A4)
- COG2 (component of oligomeric golgi complex 2)
- G6PC1 (glucose-6-phosphatase catalytic subunit 1)
- PEPD (peptidase D)
- ABCA1 (ATP binding cassette subfamily A member 1)
- LYZ (lysozyme)
- PGM1 (phosphoglucomutase 1)
- NPTX2 (neuronal pentraxin 2)
- GZMB (granzyme B)
- SLC10A1 (solute carrier family 10 member 1)
- SCARB2 (scavenger receptor class B member 2)
- ISL1 (ISL LIM homeobox 1)
- S100A9 (S100 calcium binding protein A9)
- CD36 (CD36 molecule (CD36 blood group))
- MFGE8 (milk fat globule EGF and factor V/VIII domain containing)
- HAVCR1 (hepatitis A virus cellular receptor 1)
- TWNK (twinkle mtDNA helicase)
- GP6 (glycoprotein VI platelet)
- CFB (complement factor B)
- SCARB1 (scavenger receptor class B member 1)
- HSD11B1 (hydroxysteroid 11-beta dehydrogenase 1)
- GP5 (glycoprotein V platelet)
- LGALS7 (galectin 7)
- TES (testin LIM domain protein)
- CHIT1 (chitinase 1)
- GPANK1 (G-patch domain and ankyrin repeats 1)
- POLG (DNA polymerase gamma, catalytic subunit)
- AMACR (alpha-methylacyl-CoA racemase)
- HSD3B1 (hydroxy-delta-5-steroid dehydrogenase, 3 beta- and steroid delta-isomerase 1)
- ENO2 (enolase 2)
- PTPRC (protein tyrosine phosphatase receptor type C)
- CCL2 (C-C motif chemokine ligand 2)
- PCNA (proliferating cell nuclear antigen)
- MMP2 (matrix metallopeptidase 2)
- CCR2 (C-C motif chemokine receptor 2)
- CYP27B1 (cytochrome P450 family 27 subfamily B member 1)
- C9orf72 (C9orf72-SMCR8 complex subunit)
- HSD11B2 (hydroxysteroid 11-beta dehydrogenase 2)
- HLA-E (major histocompatibility complex, class I, E)
- SP1 (Sp1 transcription factor)
- MAOA (monoamine oxidase A)
- MPIG6B (megakaryocyte and platelet inhibitory receptor G6b)
